# Msi-High

Organism: Homo sapiens
Source: Harmonizome dataset DisGeNET Gene-Disease Associations
Set type: disease
Association: gene-disease associations curated from genetic association studies
Measurement: genetic association by data aggregation from genome-wide association and other genetic association studies

Genes (77):
- PMS2 (PMS1 homolog 2, mismatch repair system component)
- SKP2 (S-phase kinase associated protein 2)
- MT1X (metallothionein 1X)
- BRCA1 (BRCA1 DNA repair associated)
- RXRA (retinoid X receptor alpha)
- RET (ret proto-oncogene)
- KDR (kinase insert domain receptor)
- CNOT7 (CCR4-NOT transcription complex subunit 7)
- TP53 (tumor protein p53)
- CDH1 (cadherin 1)
- CCND1 (cyclin D1)
- CDX2 (caudal type homeobox 2)
- DCTN6 (dynactin subunit 6)
- MLH1 (mutL homolog 1)
- PIK3CG (phosphatidylinositol-4,5-bisphosphate 3-kinase catalytic subunit gamma)
- MRC1 (mannose receptor C-type 1)
- CD68 (CD68 molecule)
- PDCD1LG2 (programmed cell death 1 ligand 2)
- STK11 (serine/threonine kinase 11)
- ITIH5 (inter-alpha-trypsin inhibitor heavy chain 5)
- PIK3CB (phosphatidylinositol-4,5-bisphosphate 3-kinase catalytic subunit beta)
- PTEN (phosphatase and tensin homolog)
- PTGS2 (prostaglandin-endoperoxide synthase 2)
- ATR (ATR checkpoint kinase)
- MGMT (O-6-methylguanine-DNA methyltransferase)
- ZNRD2 (zinc ribbon domain containing 2)
- TICAM2 (TIR domain containing adaptor molecule 2)
- BAAT (bile acid-CoA:amino acid N-acyltransferase)
- MSH2 (mutS homolog 2)
- SIRT1 (sirtuin 1)
- MSLN (mesothelin)
- MT-CO2 (mitochondrially encoded cytochrome c oxidase II)
- PTGER2 (prostaglandin E receptor 2)
- MET (MET proto-oncogene, receptor tyrosine kinase)
- CD274 (CD274 molecule)
- BRAF (B-Raf proto-oncogene, serine/threonine kinase)
- APC (APC regulator of Wnt signaling pathway)
- CTLA4 (cytotoxic T-lymphocyte associated protein 4)
- TLR1 (toll like receptor 1)
- MSH6 (mutS homolog 6)
- ALCAM (activated leukocyte cell adhesion molecule)
- LMNA (lamin A/C)
- ATM (ATM serine/threonine kinase)
- SULT4A1 (sulfotransferase family 4A member 1)
- ROS1 (ROS proto-oncogene 1, receptor tyrosine kinase)
- IFI27 (interferon alpha inducible protein 27)
- TMED7-TICAM2 (TMED7-TICAM2 readthrough)
- EGFR (epidermal growth factor receptor)
- TYMS (thymidylate synthetase)
- BRCA2 (BRCA2 DNA repair associated)
- KRAS (KRas proto-oncogene, GTPase)
- IDO1 (indoleamine 2,3-dioxygenase 1)
- MUC2 (mucin 2, oligomeric mucus/gel-forming)
- ALK (ALK receptor tyrosine kinase)
- CD163 (CD163 molecule)
- TMED7 (transmembrane p24 trafficking protein 7)
- SMAD4 (SMAD family member 4)
- PRDM2 (PR/SET domain 2)
- PROM1 (prominin 1)
- FOXP3 (forkhead box P3)
- TGFBR2 (transforming growth factor beta receptor 2)
- BAX (BCL2 associated X, apoptosis regulator)
- SERPINA1 (serpin family A member 1)
- EPCAM (epithelial cell adhesion molecule)
- PSMD9 (proteasome 26S subunit, non-ATPase 9)
- MUTYH (mutY DNA glycosylase)
- FAS (Fas cell surface death receptor)
- CTNNB1 (catenin beta 1)
- PIK3CA (phosphatidylinositol-4,5-bisphosphate 3-kinase catalytic subunit alpha)
- IGFBP3 (insulin like growth factor binding protein 3)
- IFNG (interferon gamma)
- MSH3 (mutS homolog 3)
- MUC5AC (mucin 5AC, oligomeric mucus/gel-forming)
- CDC25C (cell division cycle 25C)
- RNF43 (ring finger protein 43)
- PIK3CD (phosphatidylinositol-4,5-bisphosphate 3-kinase catalytic subunit delta)
- RPL22 (ribosomal protein L22)

Link: https://www.disgenet.org/browser/0/1/0/C4523846
